Gene list: GOBP_NEGATIVE_REGULATION_OF_MONOATOMIC_ION_TRANSMEMBRANE_TRANSPORT
Species: Mus musculus
Database: MSigDB 2026.2.Mm, GO biological process
Description: negative regulation of monoatomic ion transmembrane transport
Exact source: GO:0034766

Members (98):
Trpv1 Mtnr1b Pcsk9 Ank3 Kcne1 Pik3c2a Crbn Cav1 Hk1 Cabp1 Tlr9 Ubr3 Wwp2 Atp7a Ppp3r1 Commd1 Sln Calca Kcnrg Prkce Slc30a1 Ahr Pln Oprl1 Ppp3r2
Rgs9 Nedd4 Nedd4l Cacna1f Ppp3cb Calm3 Osr1 Park7 Atp1a2 Cacnb3 Gpr35 Mcub Bin1 Arln Fcrl5 Kel Sestd1 Fmr1 Tmbim6 Trdn Pkd2 Iscu Mmp9 Hamp2 Kcne5
Fgf12 Rgs4 Slc26a5 Ywhae Epo Ywhaq Zfas1 Rem1 Tgfb1 Fbxo11 Map3k7 Fkbp1b Dysf Nos1 Kcnq1 Kcnh2 Hamp Ppp3cc Calm1 Ntsr1 Ubqln1 Grk6 Camk2d Mtor Cbarp
Ucp2 Snx27 Bcl2 Calm2 Drd3 Cab39 Ptger3 Agrn Akt1 Kcne3 Stk39 Kcnab1 Cav3 Kcne2 Gopc Tgfb2 Erln Fxyd2 Mrln Pten Ppp3ca Gsto1 Vdac1
